Organism: Mus musculus
Source: Mouse Genome Informatics, Mammalian Phenotype annotations of single-gene genotypes

Genes whose perturbation gives this phenotype (4):
- Mab21l1 (mab-21-like 1): Mab21l1<tm1Nao>/Mab21l1<tm1Nao> PMID:12642482
- Pax6 (paired box 6): Pax6<tm1Lan>/Pax6<tm1Lan> PMID:11714668; Pax6<tm1Lan>/Pax6<+> PMID:11714668
- Wt (waltzer-type): Wt/Wt PMID:5814491
- Znrf3 (zinc and ring finger 3): Znrf3<tm1.1Fcon>/Znrf3<tm1.1Fcon> PMID:22575959

Further genes annotated to more specific terms (3):
- Csk (c-src tyrosine kinase)
- Lhx2 (LIM homeobox protein 2)
- Smad2 (SMAD family member 2)

Phenotype: abnormal optic placode morphology
any structural anomaly of the paired thickenings of surface ectoderm that become invaginated to form the embryonic lens vesicles
Identifier: MP:0012168
Synonyms: abnormal lens placode morphology
Parent terms: is a abnormal lens development
Child terms with annotated genes: absent optic placodes (4)
